# CUX1 (cut like homeobox 1)

Organism: Homo sapiens
Source: TFLink, small-scale evidence

Targets (10):
- RACGAP1 (Rac GTPase activating protein 1): chromatin immunoprecipitation assay, inferred by curator [HTRI, TFactS_via_DoRothea, TRRUST]; PMID 21886810, 22761861, 29087512, 19015243, 22900683
- KIF23 (kinesin family member 23): chromatin immunoprecipitation assay, inferred by curator [HTRI, ReMap, TFactS_via_DoRothea]; PMID 29126285, 22761861, 19015243, 22900683
- CYBB (cytochrome b-245 beta chain): inferred by curator [TRRUST]; PMID 29087512, 14605447
- ECT2 (epithelial cell transforming 2): chromatin immunoprecipitation assay, inferred by curator [HTRI, ReMap, TFactS_via_DoRothea, TRRUST]; PMID 29126285, 21886810, 22761861, 29087512, 19015243, 22900683
- WNT5A (Wnt family member 5A): inferred by curator [TRRUST]; PMID 17227781, 29087512, 23359789
- CR2 (complement C3d receptor 2): inferred by curator [TRRUST]; PMID 19487031, 29087512
- FTO (FTO alpha-ketoglutarate dependent dioxygenase): inferred by curator [ReMap, TRRUST]; PMID 23341774, 29087512, 29126285
- CDKN1B (cyclin dependent kinase inhibitor 1B): inferred by curator [TRRUST]; PMID 19332113, 29087512
- MYC (MYC proto-oncogene, bHLH transcription factor): chromatin immunoprecipitation assay, inferred by curator [FANTOM4_via_DoRothEA, GTRD, ReMap]; PMID 27924024, 29126285, 8196661, 20211142
- CFTR (CF transmembrane conductance regulator): inferred by curator [TRRUST]; PMID 10075672, 29087512
